# core promoter binding (GO:0001047)

Organism: Danio rerio
Source: FishEnrichr library GO Molecular Function 2018
Set type: genes annotated to a Gene Ontology molecular function

Genes (23):
LOC100535468, mier1a, e2f7, rbmx, insm1b, mier3a, mier2, nrip1b, meox1, mier1b, drap1, nrf1, znf750, mta1, mta3, mta2, dr1, nrip1a, mybbp1a, myod1, sars1, insm1a, mier3b
